Organism: Homo sapiens
Source: Enrichr library Rummagene transcription factors
Set type: gene sets mined from supplementary tables of open-access papers
Resource: https://rummagene.com/

Genes (285):
GSTM3, LPAR3, MOV10, SPAG17, SASS6, NHLH2, RUMY4, HAO2, CHD1L, H3C15, SLC6A17, BCAS2, OVGP1, TRIM45, GJA5, RPF1, PROK1, LRRC8C, CNN3, ODF2L, AMY1A, SH3GLB1, PLPPR4, GJA8, WDR77,
CLCA2, CTBS, CD53, AP4B1, CD160, NGF, MAB21L3, RTCA, H4C16, EVI5, PRKAB2, GPR61, ANKRD34A, LMO4, TRMT13, CD2, SLC16A4, CCDC18, WNT2B, TAF13, ATP5PB, ZNF697, TLCD4, MCOLN3, VANGL1,
AKNAD1, TGFBR3, KCNA3, RWDD3, PTBP2, OLFML3, ITGA10, DRAM2, H2AC20, TSPAN2, FMO5, ACP6, CHIA, PEX11B, ZNHIT6, ELAPOR1, SEC22B, SLC71A1, H4C1, S1PR1, PRMT6, AHCYL1, DDAH1, TSHB, TRIM33,
CSDE1, GPR88, ADGRL2, PDZK1, ANKRD35, GTF2B, LAMTOR5, FCGR1A, H4C14, DPH5, GPHRB, DPYD, H2AC19, GBP3, GNAT2, ST7L, HSD3B2, PKN2, GSTM4, CLCA4, REG4, TTF2, H4C15, VTCN1, H4C13,
DNAI3, HJV, MYBPHL, NOTCH2, HMGCS2, AMY2B, ABCD3, RUMY3, RHOC, GNG5B, ZNF326, EXTL2, SF3B4, BCL2L15, ALX3, PDE4DIP, RPAP2, LIX1L, HENMT1, DNTTIP2, IGSF3, SORT1, BARHL2, POLR3C, CYB561D1,
PLPPR5, H2AC18, CDC14A, SRGAP2, ATXN7L2, AMY2A, AMPD2, AMY1C, F3, TAFA3, GPHRA, CELSR2, H4C5, DENND2D, GLMN, KCNA2, CDC7, H4C6, POLR3GL, GCLM, NUDT17, TBX15, ADORA3, TXNIP, BTBD8,
AMY1B, CASQ2, UBL4B, INKA2, WDR47, CEPT1, BCL10, STXBP3, MAN1A2, SAMD13, HSD3B1, KCNA10, PALMD, KYAT3, GPSM2, SIKE1, PSMA5, PTGFRN, H4C4, BCL9, MAGI3, SNX7, H3C14, MCOLN2, GNG5,
SYCP1, STRIP1, H4C2, LRRC8B, FCGR1BP, GBP7, PPM1J, SLC35A3, GBP1, ZNF644, COL24A1, AMIGO1, RUMY1, KCNC4, CFAP276, H2AC21, DDX20, ARHGAP29, PIAS3, GDAP2, H4C11, H4C3, GBP2, FNBP1L, GBP4,
GSTM5, DENND2C, FNDC7, KCND3, LRRC8D, EPS8L3, TMED5, DBT, RSBN1, GNAI3, TENT5C, HIPK1, SLC25A24, EPHX4, SLC30A7, H4C12, WDR3, PHTF1, TTLL7, DNASE2B, ABCA4, H4C8, RNPC3, RPL5, OLFM3,
PDZK1P1, GBP5, ADAM30, PTPN22, SSX2IP, GSTM2, CSF1, BOLA1, ATP1A1, CLCC1, ALG14, NRAS, CAPZA1, H2BC18, COL11A1, HS2ST1, RAP1A, DIPK1A, RUMY2, AMPD1, LRIF1, DR1, MTMR11, SV2A, RBM15,
GSTM1, CCN1, PHGDH, PRKACB, VAV3, BRDT, EEIG2, PRPF38B, SLC44A3, WARS2, SYT6, CTTNBP2NL, BCAR3, MTF2, CLCA1, FRRS1, VCAM1, LRRC39, LRIG2, AGL, DCLRE1B, RBMX, RNF115, TMEM167B, PSRC1,
GFI1, SLC16A1, SYDE2, HFM1, SLC22A15, NTNG1, H4C9, CD101, H3C13, SYPL2

Set: PMC8046804-41467 2021 22478 MOESM11 ESM.xlsx-Del AA-TCGA-Unnamed 29 TEAD1
Study: PMC8046804
